Organism: Homo sapiens
Source: Enrichr library BioPlex 2017
Set type: proteins that physically interact with the named protein or belong to its complex
Resource: http://bioplex.hms.harvard.edu/

Genes (30):
ZNF562 ANKHD1 APBA2 ANKHD1-EIF4EBP3 ZNF574 PIP5K1A PRKCZ GFM2 FARP2 ZNF223 TARBP2 DCAF16 H2BC1 ERBIN ZNF169 ZNF785 DICER1 GGPS1 DMD ZNF263 ZNF408 ANKRD17 ZNF669 ZNF550 ZNF264
KIAA0232 PASK ZNF764 PSMG4 GLCCI1

Gene set: TRIM41
